Gene set: Calcium
Species: Homo sapiens
Database: Enrichr library PhenGenI Association 2021
Set type: genes mapped to variants associated with a trait
Resource: https://www.ncbi.nlm.nih.gov/gap/phegeni

Genes (251):
ABLIM2, ABTB2, ADAM12, ADAMTS6, ADGRD1, ADGRV1, ARID1B, ARL2BPP5, ARL6IP1P3, ATG4C, ATP11AUN, ATP6V1F, BCKDHB, BPNT2, BRD7P1, BTF3P13, C11orf40, C1D, C5, CA8, CAMK1D, CARS1, CASR, CCNYL1, CCSER1,
CD109, CDC14C, CDCA7, CDH6, CDRT15P1, CNTN5, CNTN6, COG5, CPEB2-DT, CPEB3, CSMD1, CSTA, CWC27, CXCL8, CYP24A1, DAPK1, DCD, DGKD, DHRS2, DIRC3, DROSHA, DSC3, DSCAM, DUXAP6, DYRK1A,
EEF1A1P5, EGFLAM, EIF4E, EIF4EP1, EPHX1, ETAA1, EXOC5P1, EYA2, FABP5P10, FAM13A, FAM187B, FBXW7, FKBP1C, FMO7P, GABRG2, GALNTL6, GAS2, GATA4, GCKR, GCNT1P2, GEMIN8P1, GFI1B, GFRA2, GPR141, GPR39,
GRAMD4P8, HGF, HMGB3P11, HMGN1P11, HMGN1P17, HMGN1P26, HNRNPA1P23, HPRT1P2, HULC, INHCAP, IRX1, ISX, KCNJ11, KCNQ5, KDSR, KHDRBS2, KNOP1P1, KRT8P13, KRT8P5, LAMA1, LARGE-AS1, LHFPL7, LHX9, LINC00222, LINC00290,
LINC00466, LINC00470, LINC00709, LINC00992, LINC01019, LINC01501, LINC03124, LOC101927040, LOC101928272, LOC101929544, LOC101929578, LOC728040, LOC90768, LRMDA, LRRC3B, MACROD2, MAGI2, MANSC1, MAST2, MDS2, METTL15P2, METTL4, MGC12916, MIR302F, MIR3924,
MIR4418, MIR4532, MIR4681, MIR548AG1, MIR548H3, MIR5579, MIR6085, MIR8062, MIR921, MIX23, MN1, MORF4L1P2, MRPL42P4, MRPS17P3, MTMR7, NAP1L4, NCALD, NCK2, NEBL-AS1, NEK10, NEK7, NELL1, NHLRC1, NPAS3, NRG3,
OFCC1, OPCML, OR13F1, OR52I1, P3H2, PANTR1, PCGF7P, PCP4, PDCL3P1, PHLDA2, PMEPA1, POLR2CP1, PPP1R14BP2, PPP1R9A, PRDM9, PSIP1P1, PTPRB, PTPRN2, PYGB, RAB31, RALA, RAN, RARB, RASSF6, RBMS3-AS2,
RGS10, RGS14, RMST, RNA5SP169, RNA5SP279, RNA5SP287, RNA5SP455, RND3, RNU6-15P, RNU6ATAC2P, RNU7-14P, RPH3AL, RPL12P24, RPL15P22, RPL19P11, RPL21P102, RPL28P1, RPL31P32, RPL37P6, RPLP1, RPS12P12, RPS18P12, RPS19P6, RPS20P25, RPS27AP14,
RPS27AP4, RPS28P8, RPS2P18, SAMSN1-AS1, SEMA3C, SGCZ, SHLD1, SLC13A5, SLC16A14P1, SLC16A7, SLCO3A1, SMLR1, SOX5, SPTBN1, SRIP1, SRSF10P2, ST3GAL1, STAB2, SUMF1, SUMO1P1, SYT6, TBX18, TF, TGFBR2, THSD7A,
TLE1, TMEM106B, TMEM200A, TNS3, TOPORSLP, TRIM6, TRIM6-TRIM34, TRQ-TTG9-1, TTC27, TTC39B, TUBA3C, TUBGCP3, UNGP2, USP13, VDAC1P5, VDAC1P7, VPS26C, VWA8-AS1, VWC2, WDR81, WNT4, ZNF415, ZNF676, ZNF729, ZNF92P2,
ZWINT
